Gene set: MP_ABNORMAL_UMBILICAL_VEIN_MORPHOLOGY
Species: Mus musculus
Database: MSigDB 2026.2.Mm, Mammalian Phenotype Ontology
Description: any structural anomaly of the vein that returns oxygenated blood from the placenta to the fetus through the umbilical cord
Exact source: MP:0010667

Members (20):
- Adcy9 (adenylate cyclase 9)
- Trp53bp2 (transformation related protein 53 binding protein 2)
- H13 (histocompatibility 13)
- Traf6 (TNF receptor-associated factor 6)
- Chst11 (carbohydrate sulfotransferase 11)
- Gm5544 (predicted gene 5544)
- Zmynd11 (zinc finger, MYND domain containing 11)
- Adm (adrenomedullin)
- Rpgrip1l (Rpgrip1-like)
- Psph (phosphoserine phosphatase)
- Brd2 (bromodomain containing 2)
- B9d2 (B9 protein domain 2)
- Slc25a20 (solute carrier family 25 (mitochondrial carnitine/acylcarnitine translocase), member 20)
- Pam (peptidylglycine alpha-amidating monooxygenase)
- D930028M14Rik (RIKEN cDNA D930028M14 gene)
- Xpnpep1 (X-prolyl aminopeptidase (aminopeptidase P) 1, soluble)
- Cert1 (ceramide transporter 1)
- Atp11a (ATPase, class VI, type 11A)
- 1700067K01Rik (RIKEN cDNA 1700067K01 gene)
- Tcf7l2 (transcription factor 7 like 2, T cell specific, HMG box)
